DrugBank Drug Targets
Organism: Homo sapiens
Source: Harmonizome
Sets of proteins targeted by drugs by manual literature curation

## 1-Anilino-8-Naphthalene Sulfonate
Genes: FABP4, S100A7, TTR

## Phenylphosphate
An aryl phosphate resulting from the mono-esterification of phosphoric acid with phenol. (Chemical Entities of Biological Interest Ontology, CHEBI_37548)
Genes: SRC

## 9-Deazainosine
Genes: PNP

## Benzonatate
The ester obtained by formal condensation of 4-butylaminobenzoic acid with nonaethylene glycol monomethyl ether. Structurally related to procaine and benzocaine, it has an anaesthetic effect on the stretch sensors in the lungs, and is used as a non-narcotic cough suppressant. (Chemical Entities of Biological Interest Ontology, CHEBI_3032)
Genes: SCN5A

## 3-(6-HYDROXY-NAPHTHALEN-2-YL)-BENZO[D]ISOOXAZOL-6-OL
Genes: ESR2, NCOA1

## Bis(5-Amidino-2-Benzimidazolyl)Methanone
Genes: PRSS1

## N-[(1S)-1-{1-[(1R,3E)-1-ACETYLPENT-3-EN-1-YL]-1H-1,2,3-TRIAZOL-4-YL}-1,2-DIMETHYLPROPYL]BENZAMIDE
Genes: CTSS

## Axitinib
Genes: FLT1, FLT4, KDR, SLCO1B1, UGT1A1

## Aeruginosin 98-B
Genes: PRSS1

## OMS-103HP
Genes: IL1R1, TNF

## Isosorbide Dinitrate
A glucitol derivative that has formula C6H8N2O8. (Chemical Entities of Biological Interest Ontology, CHEBI_6061)
Genes: CYP2E1, NPR1

## Levamisole
Genes: ALPG, CHRNA3

## Cabozantinib
Genes: KDR, MET, RET

## 4-(2-aminoethoxy)-N-(2,5-diethoxyphenyl)-3,5-dimethylbenzamide
Genes: PLAU

## Elafin
Genes: ELANE, MPO, PRTN3

## Mitoxantrone
A hydroxyanthraquinone that has formula C22H28N4O6. (Chemical Entities of Biological Interest Ontology, CHEBI_50729)
Genes: ABCC1, ABCG2, CYP1B1, CYP2E1, TOP2A

## Quinonoid 7,8-Tetrahydrobiopterin
Genes: PAH

## Zanapezil
Genes: ACHE

## CI-1033
Genes: EGFR

## Tris(Hydroxymethyl)Aminomethane
Genes: AMD1, CANT1, DCN, NEIL1, VEGFA

## Repaglinide
Genes: ABCC8, ALB, CYP2C8, PPARG, SLCO1B1

## Benzphetamine
Dextroamphetamine in which the the hydrogens attached to the amino group are substituted by a methyl and a benzyl group. A sympathomimetic agent with properties similar to dextroamphetamine, it is used as its hydrochloride salt in the treatment of obesity. (Chemical Entities of Biological Interest Ontology, CHEBI_3044)
Genes: ADRA1A, ADRA2A, CYP2B6, POR, SLC18A2, SLC6A3

## 1-DODECANOL
Genes: FAAH

## Goserelin
Genes: GNRHR, LHCGR

## Doxylamine
A tertiary amine that has formula C17H22N2O. (Chemical Entities of Biological Interest Ontology, CHEBI_51380)
Genes: CHRM1, HRH1

## Megestrol acetate
A steroid ester that has formula C24H32O4. (Chemical Entities of Biological Interest Ontology, CHEBI_6723)
Genes: ABCB1, NR3C1, PGR

## PARA-NITROPHENYLPHOSPHONOBUTANOYL-GLYCINE
Genes: IGHG1

## Dezocine
Genes: OPRK1, OPRM1

## (R)-Rolipram
Genes: PDE4B, PDE4D

## Homoserine Lactone
A butan-4-olide having an amino substituent at the 2-position. (Chemical Entities of Biological Interest Ontology, CHEBI_17289)
Genes: SLC9A1

